microRNA set: axial mesodermal cell fate specification (GO:0048327)
Species: Mus musculus
Database: miEAA, GO Annotations indirect mature

microRNAs (4):
- mmu-miR-466f-3p
- mmu-miR-466n-3p
- mmu-miR-467f
- mmu-miR-669m-3p
